Phenotype: Anti-thyroid antibody positivity
Species: Homo sapiens
Database: Human Phenotype Ontology gene annotations
Description: The presence of autoantibodies (immunoglobulins) in the blood circulation that react against one or more components on the thyroid.
Identifier: HP:0430050
Synonyms: Antithyroid antibody positivity
Parent terms: is a Autoimmune antibody positivity
Child terms with annotated genes: Anti-thyroid peroxidase antibody positivity (16); Anti-thyroglobulin antibody positivity (9); Anti-thyroid-stimulating hormone receptor antibody positivity (4)

Genes in whose patients this phenotype was looked for and not seen (1):
- FOXE1 (forkhead box E1): Bamforth-Lazarus syndrome (OMIM:241850, 0/2)

Further genes annotated to more specific terms (17):
- ITCH (itchy E3 ubiquitin protein ligase)
- NFKB2 (nuclear factor kappa B subunit 2)
- FOXP3 (forkhead box P3)
- CARD10 (caspase recruitment domain family member 10)
- RFC4 (replication factor C subunit 4)
- CDK4 (cyclin dependent kinase 4)
- TRAF3 (TNF receptor associated factor 3)
- FCGR2C (Fc gamma receptor IIc (gene/pseudogene))
- THRB (thyroid hormone receptor beta)
- CD274 (CD274 molecule)
- ADA (adenosine deaminase)
- AIRE (autoimmune regulator)
- LYN (LYN proto-oncogene, Src family tyrosine kinase)
- RASGRP1 (RAS guanyl releasing protein 1)
- PTCRA (pre T cell antigen receptor alpha)
- DOCK11 (dedicator of cytokinesis 11)
- POMP (proteasome maturation protein)
